Organism: Xenopus laevis
Source: Alliance of Genome Resources disease annotations
Evidence codes: IEA electronic annotation

Associated genes (2):
- foxc1.L (forkhead box C1 L homeolog): implicated via orthology, IEA based on FOXC1 (Hsa)
- foxc1.S (forkhead box C1 S homeolog): implicated via orthology, IEA based on FOXC1 (Hsa)

Disease: Axenfeld-Rieger syndrome type 3
An Axenfeld-Rieger characterized by an anteriorly displaced Schwalbe line, the presence of another ocular anomaly (hypoplasia of iris stroma, corectopia, or iridocorneal adhesions), and nonocular anomalies including maxillary hypoplasia, hypodontia, microdontia, protuberant periumbilical skin, sensorineural hearing loss, and congenital cardiac or renal anomalies syndrome that has material basis in heterozygous mutation in the FOXC1 gene on chromosome 6p25.
Identifier: DOID:0110122
Synonyms: anterior chamber cleavage syndrome; anterior segment mesenchymal dysgenesis; Axenfeld-Rieger anomaly with cardiac defects and/or sensorineural hearing loss; RIEG3; Rieger syndrome type 3
Parent terms: is a Axenfeld-Rieger syndrome
